# GOBP_RESPONSE_TO_FIBROBLAST_GROWTH_FACTOR

Organism: Mus musculus
Source: MSigDB 2026.2.Mm, GO biological process

response to fibroblast growth factor

Members (111):
Cps1, Shcbp1, Rab14, Sos1, Col1a1, Fgf8, Fgf2, Fgfr3, Pdgfb, Fam20c, Fgfbp1, Ptpn11, Ext1, Sulf2, Itgb1, Churc1, Casr, Npr2, Fgf20, Klb, Nr4a1, Fgfrl1, Gclc, Kl, Spry2,
Gpc1, Fgfr1, Fgf17, Zfp36l1, Wnt4, Fgf5, Hhip, Fgf15, Enpp1, Wnt5a, Fgf22, Fgf18, Hyal2, Lrit3, Hyal1, Itgb1bp1, Ndst1, Ndnf, Tbx1, Fgf9, Cd44, Fgf6, Rhod, Kdm5b, Elk1,
Fat4, Ccn2, Gclm, Frs3, Scgb1a1, Cep57, Ptpn1, Fgfr2, Fgf23, Smoc2, Zfp36, Spry1, Prkd2, Ift80, Ctnnb1, Egr3, Flrt3, Dll4, Prdm14, Fgf10, Shisa2, Sulf1, Crkl, Ccl5, Grb2,
Creb3l1, Nog, Fgfr4, Flrt2, Fgf3, Cxcl13, Fgf4, Tbx2, Nrxn1, Spry4, Zfp36l2, Ext2, Dstyk, Fgf1, Ngfr, Fgf7, Iqgap1, Fgf16, Lhx1, Nptn, Star, Apln, Fgfbp3, Chrd, Fgf21,
Postn, Runx2, Tcf7l2, Flrt1, Kif16b, Frs2, Trim71, Ier2, Thbs1, Kcnc1, Pth

Exact source: GO:0071774
